Organism: Mus musculus
Source: Mouse Genome Informatics, Mammalian Phenotype annotations of single-gene genotypes

Genes whose perturbation gives this phenotype (14):
- Fam3d (FAM3 metabolism regulating signaling molecule D): Fam3d<em1Wko>/Fam3d<em1Wko> PMID:33219235
- Zranb1 (zinc finger, RAN-binding domain containing 1): Zranb1<em1Shios>/Zranb1<em1Shios> PMID:36087511
- Tcf7l2 (transcription factor 7 like 2, T cell specific, HMG box): Tcf7l2<tm1.1(EGFP/cre)Mrc>/Tcf7l2<tm1.1(EGFP/cre)Mrc> PMID:21383188
- E2f4 (E2F transcription factor 4): E2f4<tm1Jrn>/E2f4<tm1Jrn> PMID:10983977
- Klf4 (Kruppel-like transcription factor 4 (gut)): Klf4<tm1.1Khk>/Klf4<tm1.1Khk> PMID:12015290
- Igf2bp1 (insulin-like growth factor 2 mRNA binding protein 1): Igf2bp1<Gt(OST33739)Lex>/Igf2bp1<Gt(OST33739)Lex> PMID:15121863
- Nfil3 (nuclear factor, interleukin 3, regulated): Nfil3<tm1Pbro>/Nfil3<tm1Pbro> PMID:24442434
- Bdnf (brain derived neurotrophic factor): Bdnf<tm1Tbn>/Bdnf<tm1Tbn> PMID:10514401
- Ednrb (endothelin receptor type B): Ednrb<tm1Ywa>/Ednrb<tm1Ywa> PMID:24945437
- Lep (leptin): Lep<ob>/Lep<ob> PMID:16455789
- Gimap5 (GTPase, IMAP family member 5): Gimap5<m1Btlr>/Gimap5<m1Btlr> PMID:20190135
- Il2 (interleukin 2): Il2<tm1Hor>/Il2<tm1Hor> PMID:7595226
- Cftr (CF transmembrane conductance regulator): Cftr<tm1Hsc>/Cftr<tm1Hsc> PMID:8589719
- Slc9a8 (solute carrier family 9 (sodium/hydrogen exchanger), member 8): Slc9a8<Gt(YHB273)Byg>/Slc9a8<Gt(YHB273)Byg> PMID:22575219

Further genes annotated to more specific terms (9):
Adamts18, Btbd8, Gpa33, Lpo, Misp, Ndst4, Nup35, Slc12a2, Tvp23b

Phenotype: abnormal colon goblet cell morphology
any structural anomaly of the glandular simple columnar epithelial cell found in the mucosal lining of the colon, whose primary function is to secrete gel-forming mucins, the major components of mucus
Identifier: MP:0013795
Synonyms: abnormal colonic goblet cell morphology
Parent terms: is a abnormal colon morphology; is a abnormal large intestine goblet cell morphology
Child terms with annotated genes: abnormal colon goblet cell number (9)
